Organism: Danio rerio
Source: FishEnrichr library Phenotype GeneRIF Predicted zscore
Set type: genes predicted for the term from their co-expression with genes already linked to it

Genes (91):
- ajuba (ajuba LIM protein)
- akap12b (A-kinase anchoring protein 12b)
- amotl2a (angiomotin like 2a)
- apela (apelin receptor early endogenous ligand)
- arf1 (ARF GTPase 1)
- arf5 (ADP-ribosylation factor 5)
- asb11 (ankyrin repeat and SOCS box containing 11)
- aurka (aurora kinase A)
- bmp2b (bone morphogenetic protein 2b)
- bms1 (BMS1 ribosome biogenesis factor)
- brd2a (bromodomain containing 2a)
- ccnd1 (cyclin D1)
- cdc25b (cell division cycle 25B)
- cdc6 (cell division cycle 6 homolog (S. cerevisiae))
- cdt1 (chromatin licensing and DNA replication factor 1)
- cnot8 (CCR4-NOT transcription complex, subunit 8)
- ctcf (CCCTC-binding factor (zinc finger protein))
- cxcr4a (C-X-C motif chemokine receptor 4a)
- cyp26a1 (cytochrome P450 family 26 subfamily A member 1)
- ddx27 (DEAD-box helicase 27)
- ddx39ab (DExD-box helicase 39Ab)
- dhx16 (DEAH-box helicase 16)
- dkc1 (dyskerin pseudouridine synthase 1)
- dtl (denticleless E3 ubiquitin protein ligase adapter)
- dvl2 (dishevelled segment polarity protein 2)
- elavl1a (ELAV like RNA binding protein 1a)
- esco2 (establishment of sister chromatid cohesion N-acetyltransferase 2)
- etv4 (ETS variant transcription factor 4)
- ezh2 (enhancer of zeste 2 polycomb repressive complex 2 subunit)
- fbl (fibrillarin rRNA 2'-O-methyltransferase)
- fdx1 (ferredoxin 1)
- fgfr1a (fibroblast growth factor receptor 1a)
- foxa3 (forkhead box A3)
- foxi1 (forkhead box i1)
- fzd7b (frizzled class receptor 7b)
- gdf3 (growth differentiation factor 3)
- gpc4 (glypican 4)
- gspt1l (G1 to S phase transition 1, like)
- hcfc1a (host cell factor C1a)
- hdac1 (histone deacetylase 1)
- her7 (hairy and enhancer of split related-7)
- id1 (inhibitor of DNA binding 1, HLH protein)
- kri1 (KRI1 homolog)
- lfng (LFNG O-fucosylpeptide 3-beta-N-acetylglucosaminyltransferase)
- mapk14a (mitogen-activated protein kinase 14a)
- med27 (mediator complex subunit 27)
- metap2b (methionyl aminopeptidase 2b)
- mych (myelocytomatosis oncogene homolog)
- nanog (nanog homeobox)
- ncaph (non-SMC condensin I complex, subunit H)
- nipblb (NIPBL cohesin loading factor b)
- nop10 (NOP10 ribonucleoprotein homolog (yeast))
- nucleolin (nucleolin multifunctional protein)
- panx1a (pannexin 1a)
- pcdh18b (protocadherin 18b)
- pnn (pinin, desmosome associated protein)
- pou5f3 (POU domain, class 5, transcription factor 3)
- prim1 (DNA primase subunit 1)
- rac1a (Rac family small GTPase 1a)
- rarab (retinoic acid receptor, alpha b)
- rbmx (RNA binding motif protein X-linked)
- ror2 (receptor tyrosine kinase-like orphan receptor 2)
- ryk (receptor like tyrosine kinase)
- sae1 (SUMO1 activating enzyme subunit 1)
- sall4 (spalt-like transcription factor 4)
- sfrp1a (secreted frizzled-related protein 1a)
- slc43a1a (solute carrier family 43 member 1a)
- smad5 (SMAD family member 5)
- smarca4a (SWI/SNF related BAF chromatin remodeling complex subunit ATPase 4a)
- smo (smoothened, frizzled class receptor)
- snai1a (snail family zinc finger 1a)
- snu13b (SNU13 homolog, small nuclear ribonucleoprotein b (U4/U6.U5))
- snw1 (SNW domain containing 1)
- sox11a (SRY-box transcription factor 11a)
- sox11b (SRY-box transcription factor 11b)
- sox3 (SRY-box transcription factor 3)
- sp1 (sp1 transcription factor)
- ssrp1a (structure specific recognition protein 1a)
- stm (starmaker)
- tbx16 (T-box transcription factor 16)
- tbxta (T-box transcription factor Ta)
- tdgf1 (teratocarcinoma-derived growth factor 1)
- tp53 (tumor protein p53)
- ttk (ttk protein kinase)
- uhrf1 (ubiquitin-like with PHD and ring finger domains 1)
- vangl2 (VANGL planar cell polarity protein 2)
- vgll4l (vestigial like 4 like)
- vox (ventral homeobox)
- vrtn (vertebrae development associated)
- wls (Wnt ligand secretion mediator)
- ybx1 (Y box binding protein 1)

Set: otic vesicle formation
